Organism: Homo sapiens
Source: Gene Ontology annotations
Aspect: molecular function
Evidence codes: IEA electronic annotation; IPI physical interaction

Genes annotated directly (3):
- SACK1B (scaffolding CK1 anchoring protein B): enables, IPI with PIK3CA PMID:23676467
- FOXM1 (forkhead box M1): enables, IPI with PIK3CD, PIK3CA, PIK3CB PMID:32606397
- GSN (gelsolin): enables, IPI with PIK3CA PMID:30568254; IEA

GO term: phosphatidylinositol 3-kinase catalytic subunit binding
Binding to the catalytic subunit of a phosphatidylinositol 3-kinase. The catalytic subunit catalyzes the addition of a phosphate group to an inositol lipid at the 3' position of the inositol ring.
Identifier: GO:0036313
Synonyms: PI3K catalytic subunit binding
Parent terms: is a kinase binding; is a phosphatidylinositol 3-kinase binding
